ULK1 (unc-51 like autophagy activating kinase 1)
Homo sapiens, KEA3, HIPPIE library

Content: binding partners from HIPPIE

Interacting proteins (65):
BIRC2, RALB, PRKAB2, FLCN, SQSTM1, ZFYVE1, NEDD4, ATG5, TRAF6, NEDD4L, RB1CC1, MBP, IRGM, EXOC2, CDK4, AMBRA1, FEZ1, MUL1, OCLN, PCM1, PRKAA2, USP10, CDK9, RAB1A, RPTOR,
TBC1D5, SDCBP, TRIM25, MAP1LC3A, ULK1, ATG4B, SESN2, PRKAB1, NRBF2, EXOC8, NIPSNAP2, TRIM16, PDPK1, TRIM21, HTT, BECN1, GABARAPL1, IRF3, G3BP1, MAP1LC3C, ULK2, GABARAP, PRKAG1, NTRK1, NLRP3,
MAP1LC3B, GABARAPL2, CBLB, ATG101, TBC1D14, ATG13, ATG9A, MEFV, DAPK3, PPP1CA, C9orf72, MLST8, CDC37, PRKAA1, MTOR
